Organism: Rattus norvegicus
Source: Gene Ontology annotations
Aspect: biological process
Evidence codes: IEA electronic annotation; ISO sequence orthology

Genes annotated directly (2):
- Slc35b3 (solute carrier family 35 member B3): involved in, ISO
- Slc35b2 (solute carrier family 35 member B2): involved in, IEA; ISO

GO term: 5'-adenylyl sulfate transmembrane transport
The process in which 5'-adenylyl sulfate is transported across a membrane.
Identifier: GO:1902558
Synonyms: adenosine 5'-phosphosulfate transmembrane transport
Parent terms: is a purine ribonucleotide transport; is a adenine nucleotide transport; is a sulfur compound transport; is a purine-containing compound transmembrane transport; is a nucleotide transmembrane transport
